# Pancreas_Cavard09_7genes

Organism: Homo sapiens
Source: GeneSigDB
Tissue: Pancreas
Study organism: Human
Platform: Agilent_Human1Av2
Source paper: PMID 19235837, Table21

Table 2. List of Notch-related genes with altered expression in SPN

Genes (7):
DTX3, HEY1, HEY2, JAG1, LFNG, NOTCH2, SEL1L
